regulation of leukocyte proliferation
Homo sapiens, Harmonizome dataset GO Biological Process Annotations 2023

Any process that modulates the frequency, rate or extent of leukocyte proliferation. (Gene Ontology, GO_0070663)

Link: http://amigo.geneontology.org/amigo/term/GO_0070663
Set type: biological process
Association: gene-biological process associations from curated gene annotations
Measurement: association by literature curation

Genes (8):
HHEX CSF2RB IL5RA BST2 CSF2 CSF2RA JAK2 GSTP1
